Organism: Homo sapiens
Source: ChEA3 tissue library, other lower GI
Content: genes co-expressed with the factor in samples of this tissue

Co-expressed genes (300):
OR7E53P, IMP3P1, OR5AP2, OR2AH1P, OSBPL9P1, RP11-17M15.4, PRR30, RP11-1134I14.6, ASS1P4, MRRFP1, RP11-483E23.2, PSMC1P11, AC127383.1, OR10J2P, RP11-283C24.2, EIF4E2P2, OR8G2P, RP11-567B20.2, KRTAP10-1, RP11-1396O13.22, RPL7P10, CH17-39B16.2, RP11-541E12.1, RP13-347D8.1, NPM1P45,
OR5C1, CYMP, RPL36AP21, KRT18P55, DUXAP3, OR7E86P, RP11-1007J8.1, UBL5P2, RP11-295B17.6, SLC6A3, RP11-47F1.1, FGFR3P6, DYNLT3P2, AC011742.3, RP11-108B14.4, AC231657.1, IL13, HSPE1P14, RP11-323A7.1, SAGE1, IMPDH1P6, AC017083.2, RP3-521E19.3, VCX, RPL7AP3,
KB-1517D11.2, CD8B2, AC006987.6, RP11-144C15.2, SNRPEP6, THAP12P3, ZNF847P, VDAC2P1, OR10G7, AC006195.2, PRAMEF20, LL0XNC01-116E7.5, SLC4A1, RP11-358D17.1, HMGB3P7, PRORY, CTAGE12P, NDUFA5P2, LETM1P2, VN1R53P, OR1X5P, RP11-468O2.1, SLC9A4, RP11-700F16.2, RP11-347J14.4,
CYP2T3P, RP11-146E13.5, CTD-2587H24.1, LYLDT1, ENPP7P11, ENSAP2, AC007386.3, FRG2KP, PROZ, MMD2, EIF1P1, RP11-262D11.2, EIF4BP9, TRO, TACC1P1, RPS3P7, PKD2L1, HSFY1, CTD-2036J7.1, RP11-213G2.5, SETP11, ZAN, KHDC1L, RP11-602M11.4, AC013439.4,
BORCS7-ASMT, PMEL, BIN2P1, GNL2P1, DDX4, MRPS17P1, SLC22A10, RP11-989E6.13, RP11-111F5.6, OASL, GAPDHP21, ZNF554, GSC, INGX, KCNF1, RPL21P122, HSPA8P9, RGPD4, C4orf36, SPC25, ORC4, RP11-525E9.1, KCNMB1, KRT18P6, POU6F2,
HMGA1P1, RP11-334E6.2, PMS2P10, MTND4P30, RIMKLA, RP11-736N17.11, HNRNPA1P55, CTD-2545M3.6, NFS1, HNRNPA1P14, RP11-435I10.3, TROAP, RP13-15M17.1, PLK5, SPATA31A7, AC017081.1, AC017081.3, TIMM8AP1, RP4-583P15.15, C10orf90, MFRP, MED15P9, RP4-654C18.1, EBPL, HSPD1P6,
POMT1, SLC9B1, TRIM16L, CASKIN1, ZNF284, ELAVL2, SLC7A13, CYGB, PLEKHH3, NUDT19P5, GNB3, GYG2P1, RP11-221H10.2, ZNF766, RBBP6, SYDE1, RP11-501C14.9, ADAM11, RP11-1109M24.13, RP11-357G3.2, CACNA1I, ANKRD13D, RP11-306K13.1, ADRB1, PIF1,
ANKRD13B, RP11-492D6.3, AACS, AC109829.2, DNAJC7, DSCAM, SPMIP5, FSD1, PRDM15, RP11-648O15.1, SAMD11, P2RX6P, TERF1P3, ARK2C, VRTN, ITFG2, PIGHP1, CIART, ARMC10, KLK14, MIMS1, MAP3K15, RP11-26H16.1, AC009060.2, STAG3L1,
PKD1L2, HNRNPLP2, ZNF426, DMWD, LDHBP1, KMT5C, KLHL30, TMPRSS12, RP4-612B18.1, ECD, RP11-236P24.1, SPDYE21, RPL23AP25, CFHR5, DHODH, MTCO3P43, AC010886.2, RP11-58E21.1, RP1-296G17.3, HSP90B3P, CRHR1, PDCD7, HAVCR2, SEMA4F, IGDCC3,
HNRNPA1P76, DSG4, PLXDC1, CMTM3, LHX1, RPLP0P2, RP11-423H2.1, SLC16A7, HNRNPA1P40, MGC2752, RPS26P2, PRRT2, AC118758.1, RP3-522P13.1, RP4-800G7.2, RUNX1T1, RND1, H1-1, ADGRD2, HTR7P1, SHCBP1L, PTGES3L, NPHP4, HSD3BP4, RP11-307E17.9,
STEEP1, PI4KAP1, GPC2, RPL7P47, RP11-234A1.1, CCDC154, HSD11B1L, MTFMT, CCDC27, SIRT5, CALB2, FTLP1, OR13I1P, MED9, RP11-40H20.5, SOCS5P2, SNHG33, AP1M1, OR6R2P, RPA4, TYRO3, SUMO4, OR14A2, KRT18P5, AURKB,
UNGP1, IGFBP2, KLHL17, GSTT2, DDX50P1, AC006335.11, FANCF, NCCRP1, BGLAP, YPEL4, AC004813.1, GNRHR2, IFFO1, RAD51C, SERHL2, RP11-531F16.3, AC016549.1, PROKR1, TMPRSS11GP, FAR2P3, BNIP3P37, CYP4F8, CEP170P1, RP11-1042B17.2, PROSER3

Transcription factor: HELT (helt bHLH transcription factor)
